formaldehyde catabolic process (GO:0046294)
Mus musculus, miEAA, GO Annotations indirect mature

microRNAs (1):
mmu-miR-301b-3p
